# GUGGAUA

Organism: Homo sapiens
Source: miEAA, miRBase Seed family mature

microRNAs (2):
hsa-miR-376b-5p, hsa-miR-376c-5p
